Disease: craniometaphyseal dysplasia
Species: Mus musculus
Database: Rat Genome Database disease ontology annotations
Description: An osteosclerosis that is characterized by hyperostosis and sclerosis of the craniofacial bones associated with abnormal modeling of the metaphyses.
Identifier: DOID:0080033
Parent terms: is a osteosclerosis; is a Craniomandibular Disorders
Child terms with annotated genes: autosomal dominant craniometaphyseal dysplasia (1); autosomal recessive craniometaphyseal dysplasia (1); Schwartz-Lelek Syndrome (1)
Evidence codes: IAGP association of genotype and phenotype

Genes annotated directly (1):
- Ank (progressive ankylosis): IAGP from MouseDO

Further genes annotated to more specific terms (1):
- Gja1 (gap junction protein, alpha 1)
